Hepatitis B Virus-Related Hepatocellular Carcinoma
Homo sapiens, DisGeNET, all sources

UMLS: C1333977
Class: Neoplastic Process

Score below 0.1, mostly text-mined (76):
AFP, STAT4, KIF1B, CDKN2A, EGFR, IL17A, MDM2, STAT3, TLR4, AKR1B10, MIR122, MIR132, ALB, AQP5, CCND1, BGLAP, PRDM1, CAV1, CDH1, DNMT3B, EGF, ERBB3, FBL, ESR1, F2,
FOXM1, GLUL, GPT, PDIA3, GSTP1, HLA-DQA1, HLA-DQB1, IFNA1, IFNA13, IL1A, IL1B, IL1RN, IL2, IL10, KRT19, LGALS3BP, LPA, LTBR, POR, MAPK3, ATXN7, SOX11, ADAM17, TNF, TNFAIP3,
TP53, AXIN1, ADAM9, APOBEC3B, MFN2, NDC80, UBD, USP18, GPSM2, IL21R, NDRG3, VTCN1, PNPLA3, HAVCR2, IL17F, MIR125A, MIR126, MIR150, MIR152, MIR22, MIR27A, MIR29A, MIR325, MIR491, MICA,
H3P10
